Organism: Homo sapiens
Source: Probes & Drugs

Targets (13):
- ABCB11 (ATP binding cassette subfamily B member 11): cellular pActivity 4.25
- ABCC3 (ATP binding cassette subfamily C member 3): cellular pActivity 4.46
- ABCC4 (ATP binding cassette subfamily C member 4 (PEL blood group)): cellular pActivity 5.17
- COMT (catechol-O-methyltransferase): inhibitor; biochemical pActivity 9.11; drug target
- CYP2C9 (cytochrome P450 family 2 subfamily C member 9): biochemical pActivity 5.4
- FFP: biochemical pActivity 4.6
- FTO (FTO alpha-ketoglutarate dependent dioxygenase): biochemical pActivity 5.46
- GPR35 (G protein-coupled receptor 35): cellular pActivity 4.72
- KMT2A (lysine methyltransferase 2A): biochemical pActivity 4.4
- LMNA (lamin A/C): biochemical pActivity 7.35
- MEN1 (menin 1): biochemical pActivity 4.4
- MPC1L (mitochondrial pyruvate carrier 1 like): inhibitor; biochemical pActivity 6.2
- MPC2 (mitochondrial pyruvate carrier 2): inhibitor; biochemical pActivity 6.22

Compound: ENTACAPONE
